# Kdm2a (lysine (K)-specific demethylase 2A) (part 2 of 2)

Organism: Mus musculus
Source: TFLink, small- and large-scale evidence

Targets, continued:
Dbil5, Epb41l4a, Icmt, Lyset, Rad23a, Dph7, Gnmt, Eomes, Rnft1, Celf2, Etv6, Enc1, Gid8, Ythdf1, Msi1, Csnk1a1, Ptch2, Trap1, Pdlim5, Yy2, Nfx1, Dhx9, Chsy1, Pakap, Ythdf3,
Smarcd3, Tmem11, Foxo3, St6galnac2, Actr3, Maskbp3, Scin, Clns1a, Btbd18, Cilp2, Mbtps1, 4930524J08Rik, Rps27a, Kif18b, Ogfod1, Cwf19l1, Niban1, Lifr, Sms, Vti1b, Gpam, Mtcl1, Ppp4r2, Ppp1r26, C8g,
Nr5a1, Tmem215, Vcf1, Helz, Sipa1l1, Bptf, B4galnt4, Bms1, Rrp9, H1f10, Pgm5, Rbbp5, Ncaph, Bach1, Phactr3, Zbtb4, Cntn1, Prkcz, Slc25a13, Tlx3, Fbxo27, Tcea3, Cgnl1, Ica1, Alkbh4,
Dbndd1, Trappc11, Mpc2, Pcsk6, Lpar2, Fastk, Jag2, 1600014C23Rik, Ap2a2, Tor2a, Peds1, Lmbr1, Iah1, Plek2, Mtmr9, Rnf144b, Tnfrsf25, Fam135a, Plppr3, Rps7, Idh3a, Txnl4a, Ttk, Nit1, Polrmt,
Pex12, Cnp, Klhl17, Lrrc42, Amdhd2, Tnip2, Epha8, Pip4k2b, Rad51, Usp31, Prkrip1, Lrrc8a, 2700049A03Rik, Exosc3, Nol8, St8sia6, Sfmbt1, Wipf2, Tbk1, Derl3, Pithd1, Ctbs, Btbd9, Atp6v1b2, Dapk1,
Ndc1, Cep55, Diablo, Zfp11, Myd88, Tmem229b, Nip7, Spag4, Dna2, Anapc16, Uap1l1, Fbxl20, Arl4a, Npnt, Crtc2, Cdiptos, Pou4f2, Stk3, Klc3, Rybp, Kdm2b, Thumpd3, Bcl2l12, Btbd3, Tmem179b,
Cdc7, Rnf170, Nsl1, Rnf38, Baz1b, Senp6, Nipbl, Alk, Rchy1, Pla2g15, Ptges3, C2cd4c, Rpl22, Mrps5, Arid4a, Ercc4, Pop5, Adsl, Srcin1, Arhgap21, Bok, Cep57, Setd2, Mgll, Adat1,
Cibar1, Lpcat1, Spef1, Lrp3, Cstf1, Fbxl14, Bmp8b, Eapp, Uba2, Rhbdd3, Phf2, Idi1, Sec24b, Slc34a2, Ciao2b, Kif13a, Smarce1, Scamp3, Parp9, Cnih4, Stx12, Sobp, Stx4a, Nubpl, Ssbp4,
Phtf2, 2010109A12Rik, St6galnac4, Zmym5, Larp1b, Sdf4, Zfp668, Rmdn3, Igfbp2, Akap11, Dctd, Ankrd13a, Tax1bp1, Cebpzos, Uqcrq, Mtf2, Pik3r2, 4933428G20Rik, Gpr68, Hs1bp3, Zdhhc9, Igsf8, Des, Cadps, Mterf3,
Ak3, Pi16, Ripor2, Btbd2, Lsm14a, Dph1, Med28, Mrpl48, Pick1, Kat14, Naa38, Shprh, Hcn4, Kdm4b, Pla2g2c, Cenpv, Mlxipl, Fam124a, Slirp, Vps28, Pdia6, Kdm5b, Ctsa, Rbbp8, Ecel1,
Jakmip3, Spaca6, Rbm42, Tomm22, Stard7, Oxct2b, Msl1, Ep400, Asnsd1, Dph6, Rccd1, Zbtb48, Pdzd2, Cmip, Epha10, Metap1, Tnni1, Zfp644, Fermt2, Arrdc3, Dmd, Trmt13, Idh1, Zhx2, Git1,
Elac2, Foxj3, Xkr6, Atp8a2, Foxn4, Neurl1b, Stx11, Pde8a, Spock2, Frmd4b, Rexo2, Cckbr, Clspn, Sec22b, Dag1, Ndufs7, Myh7b, Snrpb2, Smim14, Ncor2, Lamtor2, Coa5, Mrpl12, Rnf14, Pkp3,
Prmt3, Nos1, Pced1a, Ppp1r7, Sycp2, Tubgcp6, Grin2c, Unc13d, Cct7, Ubn2, Mblac2, Spcs3, Phf24, Appl1, Mrtfb, Ets1, Nup54, Paxip1, Tmem268, Fam193a, Ttc13, Zc3h13, Tns1, Pierce2, Nrn1l,
Pjvk, Slc4a4, Tpd52, Inip, Gatm, Ppa2, Pid1, Faf1, Surf4, B4galnt1, Magoh, Tank, Ocel1, Pbld1, Pisd, Tmem107, Cnnm1, Coro2b, Fut9, Adar, Appbp2, Cwc27, Ginm1, Ankrd28, Pdzrn3,
Pet117, Nfxl1, Cops9, Pex11g, Mms22l, Kmt2b, Lin54, Lypla2, Ndufb5, Myl12b, Fam222a, Fzr1, Armc6, Rai1, Trmt10a, Fat1, Abcd3, Abce1, Bahcc1, Nanos1, Nudc, Slc44a1, Stard8, Cdc25a, Tex2,
Arf2, Alg11, Tafa5, Ulk2, Wac, Dazl, Timm23, Cdca2, Snx25, Mgat2, Mettl1, Sphk1, Slc23a2, Il12rb2, Supt20, Ubqln4, Tmem161a, Scamp4, Hnrnpa1, Acbd4, Cdpf1, Setd1b, Zfp777, Tex12, Pan3,
Rnpepl1, Exoc5, Mtus1, Trim2, Arhgap4, Aqr, Nelfb, Slc43a2, Ywhah, Chd7, Med29, Adgrg6, Prss16, Dapk3, Mtfmt, Inpp5j, Thsd4, Ncdn, Mt3, Hdlbp, Pate2, Myh14, Mccc2, Scap, Iqank1,
Uhmk1, Smarcb1, Isca1, F11r, Hras, Fam184a, Dpy19l4, Pip5k1b, Zfp407, Rad1, Syndig1, Mboat1, Vps53, Tmed7, Cyp46a1, Nrp2, Ddx18, Snta1, Snrpa1, Cul5, Elfn2, Prpsap1, Btbd6, Tbc1d8b, Dusp2,
Gspt1, Eral1, Map4k2, Nek2, Brox, Naa60, Hnrnpu, Ank2, Chuk, Pnpla2, Psmd6, Rgl1, Plin3, Vps9d1, Stk31, Unc79, Thumpd1, Fam32a, Metap2, Ankrd46, Tdrd1, Aadat, Cplane1, Mlycd, Zc3h7a,
Ncoa5, Gata3un, Map3k1, Reep3, Irx4, Adss1, Acan, Slc9a7, Cfap206, Bdnf, Gnb1, Eaf1, Smad2, Arhgap35, Nr4a3, Lyrm1, Polr2b, Actb, Dop1a, Ei24, Tmem175, Pold2, Aamdc, Pacrgl, Gata5,
Auh, Ccer2, Ppp3ca, Sppl3, Satb2, Rps27, Zfp236, Ift38, Ddx19a, Tfap2c, Rab35, Cacng2, Ptp4a1, Klc1, Cyb5r1, Trim24, P3h1, Ppp6r1, Mtmr7, Klhl9, Wdr12, Sf3b1, Atl1, Asic3, Rims4,
Kcnb1, Rictor, Prrt3, Mrs2, Pard3b, Rmi1, Slc26a11, Neurl2, Ercc3, Mitd1, Ptpa, Bag2, Cacna1h, Kyat1, Kcnab3, Tusc2, Hnrnpdl, Mark1, Arhgdia, Hyal2, Ncoa6, Ndufa6, Myo5c, Rsrp1, Mfsd6l,
Trappc6b, Rad54b, Arhgef2, Sp3, Mcm10, Sdha, Pih1d2, Mthfd2l, Slc12a2, Maip1, Cramp1, Pfkfb2, Ash1l, Qrich1, Slco4a1, Ca10, Ssr3, 4933430I17Rik, 6330409D20Rik, Zfhx2, Tex10, Ctsc, Mrps31, Gnas, Batf2,
Cmc2, Galnt4, Mpv17l, Lnpep, Zfand3, Ptges2, Abcc10, Sema5b, Map1lc3b, Mapk1ip1, Polr2c, Mettl16, Erbb3, Ccdc71, Coq5, Rnmt, Sgsh, Kank2, Znrf2, Nfkb1, Dcp1a, Gas2, Amd1, Trappc14, Usp13,
Cope, Slc20a2, Fbxo25, Axin1, Rbpms, Gpr137, Dhodh, Ckb, Cdc50b, AK157302, Raver2, Stx16, Klhl26, Timm44, Anp32e, Apbb3, Commd10, Eif2b5, Gng4, Fry, Clcc1, Stag3, Man2c1, Dennd1b, Lad1,
Alas1, Snai3, Cdv3, Slc31a1, Ddx51, Mrc2, Cyp24a1, Rab37, Tmem259, Usb1, Ostc, Eef1akmt3, Barx2, Gipc2, Hhex, Adam9, Cox16, Map7d1, Tceanc2, Pigu, Fam149a, Fbxo7, Id4, Tnik, Smim13,
Tmem163, Phospho1, Gm42878, Cux1, Litaf, Zfp646, Pibf1, Cul2, Ilk, Tmem51, Gck, Ercc8, Tcf4, Dennd4c, Mmab, Ddx4, Farsa, Spata6l, Tent4b, Smox, Klhl7, Caprin1, Tpr, Tpi1, Sass6,
Serac1, Corin, Ncs1, Map1a, Grb2, Whrn, Pradc1, Rbpj, Npb, Gm20503, Polr3b, Dpp9, Lmx1a, Nol4l, Wtap, Nif3l1, Cd47, Clasp1, Gm37988, Cadm1, Coq4, Polg2, Jak3, Dctn4, Ttll4,
Cep19, Gtf2h1, Ddhd1, Cit, Ap2b1, Tmem106b, C1ql4, Slc7a5, Cysrt1, Zbtb47, Kbtbd12, Mlh1, Ddx56, Hmgb2, Fsd1l, Timmdc1, Tunar, Zfp568, Setd1a, Klhl12, Tchp, Grk2, Marchf9, Guk1, Rpa1,
Srd5a1, Srrm4, Bnc2, Fbxw8, Chd2, Ydjc, Mex3d, Rpl27a, Pgs1, Tsfm, Setbp1, Eif2a, Gm4779, Btf3, Sez6, Unkl, Lrig2, Topors, Axin2, Slc43a3, Grin3b, Yars2, Ube2g1, Tmprss12, Ccnyl1,
Lpcat4, Armc10, Jcad, Col4a2, Afdn, Agpat2, Anxa2, Mgat5b, Edrf1, 4930503L19Rik, Dync1i2, Fip1l1, Cryl1, Sidt2, Tm6sf2, Egfem1, Dnajc15, Ctnnal1, Rita1, Gusb, Arih1, Pax8, Rnf25, Sec13, Dcaf10,
Fbxo4, Garnl3, Nop14, Rnf135, St7, Nfil3, Slc7a8, Gm5447, Ptpra, Zfp202, Necab1, Efr3a, Mmp11, Marchf8, Aurka, Rora, Rps6ka5, Sh3gl3, Chfr, Ncbp2, Snrpd1, Rabggtb, Cyb5d1, Tmem214, Pdcd2l,
Glyr1, Etaa1, Cptp, Trdmt1, Ssbp1, Rnf208, Senp1, Syce1, Rsph6a, Plekhh3, Il20ra, Il6ra, Irak4, Pask, Plekhg5, Mpzl1, Chmp3, Tmem208, Aldh7a1, Stxbp4, Tent4a, Mtcl2, Opa1, Ccdc186, Rpl7,
Sgsm1, Dnaja2, Plekha4, Mapk4, Pth1r, Efnb3, Rbm18, Rab12, Pde4a, Cdc42bpa, Lrfn5, Nprl3, Erc2, Jam2, Galr3, Nt5c2, Tubgcp3, Zbtb34, Selplg, Snrnp35, Amer3, Podn, Spcs1, Magohb, Ildr1,
Garin5a, Arv1, Pkmyt1, Rnf17, Tmem183a, Pgap4, Asb7, Duxf4, Apoe, Vezt, Coro6, Memo1, Vps33a, Col4a1, Nmrk1, Ptcd1, Tmem184a, Smo, Chmp1a, Ubqln1, Pcnt, Nfic, Socs4, Plekhm3, Cbx6,
Rilp, Krtcap3, Cox18, Gtpbp3, Spag16, Nagpa, Arf4, Add1, Ppp1r2, Arl3, Zbtb24, Dab2, Tob1, Thumpd2, Eme1, Cebpg, Myb, Gapdh, Tbck, Cdc6, Smg5, Afg3l1, Adamtsl5, Nabp1, Hltf,
Ier3ip1, Zbtb18, Atp2c2, Cnot2, Rhob, Slc38a1, Akirin2, Oard1, Nrbp1, Rptor, Agtpbp1, Pkp4, N4bp2, Uqcc4, Glp1r, Setd6, Mkrn1, Rtn4rl2, Thap7, Hspa9, Sumo2, Septin10, Kif5b, Vps18, Trim7,
Gtf3c4, Zfp691, Msantd3, Shld2, Ppl, Sdc1, Sptbn4, Zfp383, Tle3, Tnpo2, Lemd3, Furin, Mien1, Trib1, Fhip2a, Pcmt1, Ndufs8, Zbtb1, Fbxl5, Susd4, Riok3, Tmed9, Slmap, St6gal1, Tepsin,
Arhgap27, Bmf, Zpbp2, Lrrc41, Ppp4c, Ewsr1, Zswim7, Tubg2, Rhot1, Zfp763, Mblac1, Mapk12, Zfp563, Armh3, Rhoa, Nmd3, Tm9sf4, Pcdhgb1, Cisd2, Zfhx3, Mrpl30, Zfp335, Tyms, Tbcb, Trnau1ap,
Sike1, Tirap, Pomk, Gdpgp1, Telo2, Dmac2l, Dynll1, Smarca5, Dmpk, Htra3, Cenpq, Cux2, Uqcc6, Zbtb17, Foxo6, Fdx1, Pygo2, Nemp2, Pag1, Fto, B3gat3, Thap2, Zfp473, Smchd1, Ovca2,
Lacc1, Ralgps2, Mkx, Lins1, Chd8, Ptpdc1, Tfrc, Nr2e1, Morf4l1, Glrx2, Serf2, Srsf11, Kdelr2, Cfap251, Ddx11, Mreg, Maco1, Trmt9b, Inhca, Elf2, Kctd3, Foxp1, Gm43720, E2f5, Zfp423,
Mllt11, Plekhh1, Aff1, Mettl28, Sra1, Ephb3, Kank4, Pfn4, Kif24, Ten1, Sox14, Dcph1, Mef2a, Limd2, Slc35f3, Rfk, Zfas1, Retreg2, Rpl26, Ccz1, St8sia3, Osbpl8, Srsf4, Wdr83, Cars1,
Cdc42ep4, Cep250, Them6, Coasy, Trub2, Chad, Ptk2, Lif, Ciapin1, Ptma, Hspe1, Olig1, Mcph1, Dnajc27, Krt87, Snx15, Sacm1l, Fam161b, Tom1l2, Pfdn2, Tmed3, Cep120, Cstf2, Zfp24, Gpr3,
Taok1, Nipal3, Nfasc, Cyp20a1, Zbtb44, Epb41l5, Esyt2, Khdrbs3, Pxk, Trib3, Ipo5, Rnf187, Bbc3, Igf1r, Cnpy1, Eif2ak1, Asrgl1, Msrb2, Sypl2, Pigo, Ing2, Mast2, Gm10775, Bmpr1a, Enkd1,
Morn5, Pcgf2, Elac1, Zgrf1, Hivep2, Ice1, Fam117b, Apc2, Fbxo30, Ak4, Pou2f1, D3Ertd751e, Myc, Cdc42bpg, Vangl1, Ubr2, Prkra, Oxtr, Insyn1, Yme1l1, Arhgap44, Cfap52, Pld3, Fank1, Ppil3,
Pcna, Dcbld2, Repin1, Pde9a, Tmpo, Tiparp, Gorasp2, Spin1, Hspb6, Ephb2, Usp37, Tmem184b, Zup1, Xrcc4, Nf2, Cpeb3, Fam114a1, Ina, Pmvk, Gfm2, Enpp4, Selenof, Fhod1, Dhx15, Wnt11,
Prr23a2, Ndfip1, Aacs, Shq1, Wdr83os, Mn1, Vps37a, Rsad1, Hexim1, Lin9, Alg2, Twf2, Eif3h, Gtf2h5, Utp3, Slc19a1, Atg4c, Pbx3, Mllt1, Phpt1, Shoc2, Grina, B3galt6, Ccdc122, Dmxl2,
Amotl1, Paxbp1, Klf4, Proser2, Hyi, Wrn, Gcc2, Ntrk3, Pwwp2a, Ankrd44, Abcb6, Aste1, Nat10, Cpsf1, Mamdc4, Hps3, Tmtc1, Eci1, Tm2d3, Prpf8, Fam219b, Arhgef18, Mob3b, Zfp207, Slc68a1,
Nags, Mmp14, P4ha3, Fbxw9, Mpnd, Pip5kl1, Ppm1a, Prpf19, Rnf145, Htr4, Riok2, Tox2, Fbxo22, Slc37a3, Polr3d, Sh3bp1, Strip2, Dusp23, Lrrc73, Exoc2, Pld6, Nup210, Trnt1, Tspan9, Rpn2,
Ctbp1, Med26, Mycbp, Glud1, Lonrf2, Plag1, Gm9776, Dock9, Tle1, Mlph, Grk4, Sult2a4, Evi5, Sdf2, Disc1, Psmb2, Tspan12, Cox6c, Arid2, Cilk1, Rbm38, Tox3, Cmtm3, Plin5, Amn,
4933406P04Rik, Pla2g6, Ythdc1, Rassf1, Rab13, Cdon, Fmn1, Edc4, Sema4c, Tasp1, Tmem217, Mllt10, Samd5, Cc2d1b, Tatdn3, Rapgef2, Ube2g2, Taf4, Pttg1ip, St8sia5, Prrg4, Tmem131, Shroom3, Prorsd1, Scfd1,
Atad1, Msl2, Glrx5, Kdr, Tmem237, Rcc1, Cgref1, Phf19, Rrp8, Micu1, Naa20, Gpatch11, Ap1ar, Cdk14, Eeig1, Trrap, Neu2, Pxdc1, Ssx2ip, 4930519P11Rik, Stard6, Inhbb, Stk33, Ermp1, Donson,
Mtbp, Pbk, Gnaq, Pnrc1, Aagab, Adprs, Cbs, Med31, Ttyh1, Sowaha, Zfp618, Uqcrc1, Tfap4, Rex1bd, Rap1gds1, Zc3h12c, Pgm3, Chd3, Frmd5, Ppid, Cacng3, Kpnb1, Hnrnpr, Mylip, Mideas,
Ppp2r5a, Spg11, Dmwd, Tox4, Lin7b, Ccdc6, Stx18, Ufsp2, Zfp324, Zbtb43, Tmed1, Runx2, Dpf1, Ccne2, Palm, Papola, Ucp1, Tmtc4, Tcerg1, Pank1, Wasf2, Ube2e1, Lamtor1, Fam120c, Dars2,
Gins2, Iqsec3, Wiz, Prr23a3, Dsg2, Paqr6, Kcnq3, Cfap298, Pspc1, Mmadhc, Cdip1, Cul4a, Gdap1l1, Psip1, Galp, Fam162b, Atp2a2, Ubxn10, Gm9821, Bloc1s5, Lcorl, Msh2, 2310057M21Rik, Tcp11l1, Nrg2,
Nelfa, Mmgt2, Pals1, Klf13, Marchf5, Apbb2, Mapk1ip1l, Tomm20l, Fkbp1a, Fen1, Tdrd12, Nmu, Bola1, Jmjd6, Gtpbp4, Cript, Irak2, Cln8, Rspry1, Nek6, A930004D18Rik, Chchd7, Ccdc157, Galt, Srebf1,
Pianp, Numa1, Atp5f1b, Gm20431, Romo1, Cct8, Ralgds, Gmnn, Unc13b, Arpc5l, Leng8, Stpg2, Raly, Shisa4, Atp9a, Lgals8, Stx8, Jade2, Xrcc3, Ncoa1, Zfp329, Trmt1, Zc3h15, Zswim1, Nell2,
Adad2, Rwdd2a, Tesk1, Dusp1, Dnaaf19, Washc2, Arhgef26, Itgb1bp1, Rsrc1, Slc39a9, Parg, Polb, Ighmbp2, Cr1l, Papln, Camk2g, Mxi1, Glrb, A930002H24Rik, Fa2h, Rnf215, Tbkbp1, Mpped2, Taf6l, Kcnj4,
Elovl6, Mettl27, Mtx2, Gtf2h3, Top2b, Chn1, Ark2n, Macrod1, Slc4a8, Mrpl52, Sfrp2, Mgat4a, Dcst1, Prex1, Vti1a, Cdca7, Wdr36, Uap1, Lrrc24, Ears2, Mt2, Klhl15, Ecd, Pfn3, BC049762,
Usp49, Hps4, Pdgfra, Scn8a, Zbtb14, Ppp2r2d, Sgk1, Fam53a, Tbc1d15, Tle2, Ggnbp1, Plaat1, Cpsf7, Rmnd1, Zfp592, Ap3m1, She, Gfer, Chp1, Ndufa10, Ctnna3, Chrac1, Slc41a2, Msh4, Brd10,
Pgap2, Xrcc6, Lgi3, Fkbp2, Cdkal1, Akt1, Rnf139, Rps6kb1, Bhlhb9, Cand1, Gtf2a1, Nab2, Fkbp6, Ocln, Eif5, Cdc73, Nr2c2, Ccdc63, Ccdc97, Zscan21, Sanbr, Stpg4, Gm6658, Maff, Nfkb2,
Zc3hav1l, Dhrs1, Atoh7, Ralgapa2, Calm2, Rnaseh2c, Ube2e3, Rnf227, Chrna3, Tti1, Ptger4, Gm28778, Nme4, Ecpas, Tmem43, Cinp, Pitx3, Rexo1, Pop4, Sun2, Dnajc5, Frmd4a, Pex13, Rbm15, Adamtsl3,
Arid3c, Diaph3, Tmem158, Ddx49, Fam20b, Pbx4, Arhgef16, Wdr75, Cops8, Bcar3, Hpgd, Esrp2, Herpud1, Rcl1, Idh3g, Dusp5, Trpm7, Aatf, Bap1, Lsg1, Gm9958, Rpl36a, Tmem25, Gad1, Samd15,
Kcnk9, Pltp, Celsr3, Atad2b, Foxn3, Crat, Shank3, Zfp819, Secisbp2l, Slc26a6, Rab3d, Gm28042, Brme1, LTO1, Dyrk3, Kcnc4, Ndufs3, Gzf1, Incenp, Parva, Lhcgr, Trpc4ap, Ppp3cb, Vwc2, Rab11a,
Itsn1, Rph3a, Ca13, Akap13, Coq6, Scp2, Mbtps2, Rad21, Agps, Gm9903, Cldn19, Zcchc8, Matr3, Spry1, Sin3b, C2cd5, Khdrbs2, Crocc, Zscan22, Ccdc59, Rpgrip1l, Gca, Dis3, Prag1, Dnajb12,
Jpt1, Golga5, Tnrc18, Pus7l, Tyw5, Slc30a9, Bora, Ift25, Igf2bp2, Rdh10, Adcyap1r1, Zscan29, Zfp462, Tmem98, Larp7, Zfp689, Recql, Rif1, Kdm4c, Rbm15b, Rpl14, Nob1, Foxl3, Rhbdd2, Dlgap3,
Rpl6, Dus4l, Dpp4, Irf5, Sys1, Pura, Slitrk5, Tdrd7, Osbpl10, Usp10, Scyl2, Fastkd1, Decr1, Dctn6, Usp12, Nr4a2, Ctnnb1, Kat2b, Tmem44, Exosc7, Map7, Gls, Fscn1, Lpar1, Ccdc43,
Lrrfip1, Coq2, Cdnf, Pitpnc1, Acer2, Hexd, Tulp4, Srp68, Idua, Slc18a1, Dapk2, Dok6, Pitpnm2, Hps1, Ptger1, Rragc, Zfp606, Ric8a, Coa6, Tent2, Zap70, Arl6ip1, Gbx2, Hsd17b4, Tigd3,
Sp1, Ift140, Psen1, Rbm6, Hs2st1, Coxfa4, Dido1, 2200002D01Rik, Capza1, Cep57l1, Gxylt2, Prodh2, Egln2, Csf2ra, Phf20, Galnt7, Tmem63a, Ahdc1, Klhdc8b, Dipk1b, Asap2, Rtn4ip1, Eefsec, Mvk, Nup50,
Eif1b, Smim12, Rhof, Mpp3, Commd2, Uchl1, Majin, Tpm1, Ddx21, Ndrg1, Plcg1, Patj, Lmf1, Rimkla, Rnf111, Grid2ip, Dbn1, Pcyt1a, Bud23, Akap5, Zfp64, Nsa2, P4hb, Hnrnpl, Piwil1,
Cwh43, Zdhhc2, Hmgcll1, Stim1, Map2k7, Racgap1, Tor1aip1, Ryr2, Ift46, Rgs7, Foxj2, Clk1, Psmc5, Anapc10, Stat5b, Map3k9, Btbd10, Ubqln2, Plk2, Mul1, Nudt16, Hap1, Pip4k2c, Cbfb, Sstr4,
Zfp771, Ctdsp1, Igdcc3, Kiaa0100, Fhip2b, Dync1li2, Cadm4, Ndor1, AA474408, Rabggta, Smim8, Ing5, Kcnk12, Npdc1, Col13a1, Lrrc57, Ncam2, Banf1, Mapkapk5, Atf1, Fgfr4, Tnfsf9, Lsm11, Ddx20, Npat,
Zfyve1, Trim36, Nomo1, Pink1, Abca17, Pcyox1, Bmal2, Sclt1, Slc7a6os, Rasef, Dnmt3a, Fndc3a, Gtpbp6, Reps1, Tor1aip2, Cebpb, Gnb2, Snrpe, Wars1, Alkbh7, Pafah1b2, Vsig10, Eef1b2, Zcchc7, Dnajc24,
Zzz3, Fgf18, Hapln2, Ell, Inafm2, Mybbp1a, Cept1, Klf3, Stk36, Atxn1l, Cltc, Slit3, Stk32a, Tmed2, Vdac2, Gm9945, Elk4, BC034090, Tbx2, Thap4, Hint2, Nav2, Slc9a1, Evi5l, Rbfox2,
D16Ertd472e, Wdr53, Cabin1, Tcf7, Set, Ddrgk1, Tspan4, Irf3, Adprhl1, Srsf10, Cdkl2, Yrdc, Ppie, Rgcc, Fhod3, Dnajb4, Nfyc, Mettl15, Cwc22, Arl8a, Stxbp3, Psmc2, Rgs3, Plekhg3, Klhdc1,
Cbln1, Eif3f, Pfas, Cracr2b, Fam98a, Fam149b, Sec22a, Arhgap22, Kxd1, Ndufaf3, Ssb, Cnbd2, Adam22, Apob, Mast1, Polk, Pum2, Utp25, Scaf4, Gpn3, Gapvd1, Lasp1, Gstz1, Aida, Rusc2,
Actr1b, Osbpl5, Tefm, Mrpl27, Klhdc4, Snrnp48, Setdb2, Amacr, Frg2f1, Ubl3, Mrpl49, Rpl23, Sos2, Nsun3, Dock1, Pgghg, Med12l, Irf2, Alyref, Inpp1, Elmo1, H2ac21, Dagla, Septin3, Rab2b,
Rpl22l1, Neil1, Fam53b, Mapda, Srgap2, Dlx4, Fnbp4, P2ry2, Fubp3, Coa7, Mrpl13, Lrig3, Ebf3, Pex6, Lzts3, Fut2b, Ccdc146, Map2k1, Septin5, Pax2, Fignl1, Lyrm9, Slit1, Enah, Sema4b,
Lmbrd1, Epn1, Upf2, Mak16, Manba, Serp1, Atp5f1e, Tpd52l2, Tiprl, Slc30a1, Nxf1, Cul9, Tbc1d9b, Kcnmb4, Siah1a, Ldb1, Aig1, Golga4, Glis1, Maml1, Amfr, Klhl10, Fam20c, 1700064H15Rik, Ddx19b,
Rasl2-9, Pcbd2, Ubxn11, Ipo9, Uros, Acads, Slc25a31, Csnk1d, Baz2b, Zfp518a, Lcmt2, Dnajc28, Ankib1, Arl1, Map3k21, Ephb6, Nubp1, Grhl1, Sgms1, Samd8, Mfsd12, Cyp2u1, Chpf, Gm21992, Chadl,
Gpr75, Shroom1, Cdh24, Bad, Stk4, Ube2q1, Atp2c1, Srpra, B3galt5, Zfp963, Adcy9, Rmi2, Ufl1, Golt1b, Ddx42, Rps25, Hspa4l, Dclre1a, Prelid1, Ercc5, Efcab14, Ikzf5, Celf6, Tmem170b, Satb1,
Nod1, Drgx, Pdcd5, Mtss2, Osbp2, Ubr4, Cd63, Ube2b, Atp6v0d1, Entrep3, Prim2, Fcmr, Srxn1, Ebf4, Dhx37, Myo1h, Zfp697, Ppig, Usp53, Slc25a10, Plpp1, Tstd2, Snx16, Cep68, Mapk7,
Glmn, Plk5, Dtd2, Kpna1, Nsun6, Ikzf2, Nudcd1, Pitpnb, Mbtd1, Sap30l, Cab39l, Prepl, Ogdhl, Apba1, Ttyh2, Lmln, Pus10, Vcpip1, Smim19, Gja3, Rpl11, Kctd13, Tbc1d4, Sumf1, Tcp1,
Nsd3, Bloc1s1, Sf3a3, Pik3ca, Eef1akmt2, Nkx1-1, Negr1, Pcdh9, Gm43517, Strn4, Bcs1l, Degs2, Emg1, Ksr2, Slc30a3, Ntaq1, Slc45a4, Fam53c, Fabp5, Atp12a, Tet3, Tab2, Lrrc1, Ndufc2, Plekhm1,
Cnpy3, Rnf216, Mga, Tsg101, Zfand5, Dlg5, Utp18, Spryd3, Nebl, Zfp959, Art3, Eid2, Ripply3, Supt7l, Vmp1, Foxf1, Cnot8, Map3k2, Nup35, Kdelr3, Mtmr2, Bcl2l11, Sp4, Slc4a1ap, Slc35d1,
Farp2, Slc30a5, Rcbtb1, Ccdc34, Nle1, Ppil4, Yeats4, D330020A13Rik, Glipr2, Kmt2d, Colec12, Celsr2, Sbspon, Rnf32, Or52n4, Gcgr, Ndufs4, Phyhipl, Vac14, Agbl2, Tm7sf2, Ca11, Sema6a, Smim7, Prima1,
Dexi, Acsl6, Supt6, Prc1, Saal1, Rab2a, Akirin1, Coro1a, Gng13, Dcun1d3, Socs3, Gstcd, Ism1, Nt5c, Midn, Sec62, Stkld1, Nr2f1, Zfp119a, Fsip2, Morc2a, Anapc13, Otub2, Agbl5, Ttc7b,
Tpst2, Mettl25, Crls1, Kdm5a, Pfn2, Camsap2, Aurkb, Pold1, Cisd3, Vps25, Nr3c2, Spock1, Cast, Zfp219, Rpl13, Catsper2, Dusp28, Eif4a2, H3-3a, Anapc5, B3gnt7, Tgfbr1, Dgkz, Espn, Lrp8,
Gmfb, Nop10, Dnaja4, Fbxo36, Gm28047, Antkmt, Ankrd12, Gm10762, L2hgdh, Tlcd1, Wdr47, Il7, Ctnnd2, Usp32, Mmaa, Proser1, Traf7, Ripk4, Higd1a, Kin, Ltbp1, Gng12, Matcap1, Endov, Gdi1,
Ap2a1, Kif22, Zranb3, Ninj1, Glul, Fndc10, Zfp740, Zfp365, Srrd, Guf1, Ptrh2, Pdk4, Rab3a, Ube2d3, Dazap1, Adnp, Tmem60, Cd164l2, Faim, Cacna2d2, Irf2bp1, Txndc5, Usf2, E130116L18Rik, Wnk2,
Polr1c, Snap47, Ddost, Ctps1, Tbccd1, Capza2, Cdk5r1, Tmem38a, Usp33, Irx2, Gmpr2, Eef1e1, Gng5, Foxp4, Map1lc3a, Hook3, Atg16l2, Ccna2, Jtb, Gins1, Hpf1, Rbm7, Tut4, Bag1, Bend7,
Sirpa, Sugp1, Anln, Srrm3, Tra2a, Ttc9, St14, Cdca4, Dtl, Cybc1, Cdkn1b, Oaf, Ocrl, Lyl1, Limk2, Mrpl37, Epc1, Mfap3, Tmem203, Map4k4, Sned1, Hnrnph3, Edem3, Asb6, Kctd15,
Dhrs7, Zswim8, Tex264, Rasgef1c, Gm11110, Mocs3, Sh3gl2, Msto1, Zfp61, Ankrd26, Qrfp, Fam187b, Bag5, Homer1, Prcd, Serpini1, Hspa14, Edf1, Pank2, Prtn3, Tmem80, Ubr7, Cdh1, Klhl2, Adgre5,
Kif5c, Ibtk, Sri, Lef1, Hormad1, Smad3, Ndufb8, Clasrp, Shc4, Amz2, Raf1, Cacnb2, Gfod2, Ralb, H2bc21, Rab4a, Syncrip, Cnot6l, Slc24a2, Mfsd1, Gldn, Tox, Pgk1, St6galnac3, Srr,
Stk11, Trim35, Atp5pb, Zfp949, Atp8b2, Calr, Fancf, Kif11, Srek1ip1, Saraf, Hspg2, Phrf1, Gm10447, Usp43, Rev1, Kalrn, Zfp672, Mast4, Acin1, Prkaa2, Syt10, Prelid3a, Ubb, Ca7, Wscd1,
Ngdn, Tmem168, Prpf40b, Pak2, Fau, Gm5134, Dnm1, Adgrv1, Sharpin, Wapl, Elavl2, Bfar, Naxd, Nicol1, Eif4e3, Kif2a, Rpl23a, Prdm6, Mob4, C2cd2, Klhdc2, Carm1, Pdxp, Nt5m, Atxn2,
Ercc1, Bcl7b, Rufy2, Gyg1, Eif4a1, Zdhhc6, Zfp428, Primpol, Rad54l2, Selenoi, Usp30, Atp5f1c, Inpp5f, Smarcc1, Alkbh5, Ano6, Efna2, Cdh6, Erfe, 9430097D07Rik, Napepld, Cdc42se1, Kif15, Ssc4d, Rbm22,
Lats1, Frs3, Eef1akmt4, Mycbp2, Pcdhac2, Acat1, Kmt5a, Ostm1, Scml4, Ldhal6b, Mrps16, Ankrd9, Kdf1, Tsr3, Eda, Pimreg, Ccdc18, Hk1, Sgf29, Polg, Shisa7, Api5, Aven, Selenoo, Myo18a,
Sdhd, Atpaf1, Cfap69, Prpf38b, Eogt, Txndc16, Adpgk, Use1, Serinc1, Irf1, Tmem94, Dimt1, Pcbp2, Rhno1, Acox1, Scaf8, Sgo1, Atrn, Ywhaz, Mtfr2, Thoc1, Fam120b, Scarb1, Mgat3, Fam228a,
Mtpn, Aif1l, Ccdc138, Gbx1, Qrfprl, Bclaf3, Gm9955, Sox8, Traf6, Bcl2, Pusl1, Rock2, Larp4, Smg6, Myzap, Hddc3, Wasf1, Acot13, Aimp1, Gm20695, Get4, Ppp1r9a, Dst, Fxr2, Tmem129,
Urgcp, Ascc1, Camsap1, Pxylp1, Nol7, Myo1b, Fam131a, Gnl2, Hic1, Grcc10, Bend5, Ldaf1, Prdm11, Amigo2, Kif20a, Amph, Smpdl3b, Kcnj12, Hint3, Hsdl2, Vps13c, Cox20, Yipf3, Cfap119, Rbm17,
Snx21, Szt2, Gm28051, Chst3, Psme3, Fam43a, Tlcd3a, Snx18, Cpxm2, Polr2m, Tgif2, Erc1, Cdkl3, Mrpl42, Arhgef39, Wdr37, Fosl2, Dok2, Mpv17l2, Prrt4, Ankrd37, Snx14, Rhou, Xtbd1, Zbtb7a,
Eif3b, Snapc3, Mboat2, Crem, Nploc4, Sh2b1, Pmp22, Cdca7l, Tbl3, Gfra4, Cyct, Tcea1, Zdhhc18, Atp5f1d, Mtnr1a, Cdadc1, Sdcbp, Cdc16, Akt1s1, Ndufb2, Ddx6, Wdr70, Armc8, Smad4, Sik3,
Fra10ac1, Ndrg3, Pafah1b1, Tbc1d12, Hjurp, Rnpep, Syne4, Apex1, Plgrkt, Dolk, Me2, Gls2, Cops7b, Gnpda1, Def8, Pagr1b, Fbln7, Dlgap2, Nudcd2, Slain2, Mipep, Gltp, Kcnk2, Dnajb2, Ablim2,
Oas1c, Nkpd1, Gpr176, Hacd2, Hmox1, Ift172, Ccdc47, Trp53rkb, Zfyve28, Tdh
